Diamond-Blackfan anemia 15 with mandibulofacial dysostosis
Homo sapiens, GenCC gene-disease validity submissions

Identifier: MONDO:0011639

Genes (1):
- RPS28 (ribosomal protein S28): moderate (autosomal dominant, Ambry Genetics); limited (autosomal dominant, Labcorp Genetics (formerly Invitae)) PMID:24942156; moderate (autosomal dominant, PanelApp Australia) PMID:24942156
